Organism: Homo sapiens
Source: Enrichr library Rare Diseases GeneRIF Gene Lists
Set type: genes associated with a disease
Resource: https://www.ncbi.nlm.nih.gov/gene/about-generif

Genes (42):
- IL17A (interleukin 17A)
- CHD6 (chromodomain helicase DNA binding protein 6)
- KDR (kinase insert domain receptor)
- CCL2 (C-C motif chemokine ligand 2)
- ATP8B1 (ATPase phospholipid transporting 8B1)
- ID3 (inhibitor of DNA binding 3)
- NFATC1 (nuclear factor of activated T cells 1)
- CELP (carboxyl ester lipase pseudogene)
- REG1A (regenerating family member 1 alpha)
- INS (insulin)
- CEL (carboxyl ester lipase)
- CD38 (CD38 molecule)
- CPA1 (carboxypeptidase A1)
- TCF3 (transcription factor 3)
- SLC26A6 (solute carrier family 26 member 6)
- CFTR (CF transmembrane conductance regulator)
- LPL (lipoprotein lipase)
- GPIHBP1 (glycosylphosphatidylinositol anchored high density lipoprotein binding protein 1)
- ITK (IL2 inducible T cell kinase)
- CTRB1 (chymotrypsinogen B1)
- CPA2 (carboxypeptidase A2)
- CTRB2 (chymotrypsinogen B2)
- ACE (angiotensin I converting enzyme)
- PRSS1 (serine protease 1)
- ADH1C (alcohol dehydrogenase 1C (class I), gamma polypeptide)
- ASXL1 (ASXL transcriptional regulator 1)
- APOA5 (apolipoprotein A5)
- ALDH2 (aldehyde dehydrogenase 2 family member)
- IL33R (interleukin 33 receptor)
- SPINK1 (serine peptidase inhibitor Kazal type 1)
- CTRC (chymotrypsin C)
- BRCA1 (BRCA1 DNA repair associated)
- TNFRSF1A (TNF receptor superfamily member 1A)
- IFNG (interferon gamma)
- REG3A (regenerating family member 3 alpha)
- IL2RA (interleukin 2 receptor subunit alpha)
- PPP3CA (protein phosphatase 3 catalytic subunit alpha)
- BCL3 (BCL3 transcription coactivator)
- CPB1 (carboxypeptidase B1)
- ASNS (asparagine synthetase (glutamine-hydrolyzing))
- NFKB1 (nuclear factor kappa B subunit 1)
- IFIH1 (interferon induced with helicase C domain 1)

Gene set: Pancreatitis pediatric
